# enpp2

Organism: Homo sapiens
Source: Harmonizome dataset GeneRIF Biological Term Annotations
Set type: biological term
Association: gene-biological term associations from literature-supported statements describing functions of genes
Measurement: association by literature curation

ectonucleotide pyrophosphatase/phosphodiesterase 2. The protein encoded by this gene functions as both a phosphodiesterase, which cleaves phosphodiester bonds at the 5' end of oligonucleotides, and a phospholipase, which catalyzes production of lysophosphatidic acid (LPA) in extracellular fluids. LPA evokes growth factor-like responses including stimulation of cell proliferation and chemotaxis. This gene product stimulates the motility of tumor cells and has angiogenic properties, and its expression is upregulated in several kinds of carcinomas. The gene product is secreted and further processed to make the biologically active form. Several alternatively spliced transcript variants encoding different isoforms have been identified. [provided by RefSeq, Aug 2008] (NCBI Entrez Gene Database, 5168)

Genes (2):
AQP9, ENPP2
